Organism: Homo sapiens
Source: Harmonizome dataset GeneRIF Biological Term Annotations
Set type: biological term
Association: gene-biological term associations from literature-supported statements describing functions of genes
Measurement: association by literature curation

Genes (8):
MIR16-1 REPIN1 MIR15A MYC BCL2 TP53 HDAC3 DLEU2

Gene list: mir15a161
